Organism: Homo sapiens
Source: DisGeNET, all sources
Class: Neoplastic Process

Score below 0.1, mostly text-mined (12):
- RELA (RELA proto-oncogene, NF-kB subunit)
- ZFTA (zinc finger translocation associated)
- AQP1 (aquaporin 1 (Colton blood group))
- PDCD1 (programmed cell death 1)
- RPL17 (ribosomal protein L17)
- SNCA (synuclein alpha)
- ABCC8 (ATP binding cassette subfamily C member 8)
- CLDN5 (claudin 5)
- SPATA2 (spermatogenesis associated 2)
- YAP1 (Yes1 associated transcriptional regulator)
- CD274 (CD274 molecule)
- RPL17-C18orf32 (RPL17-C18orf32 readthrough)

Disease: Childhood Supratentorial Ependymoma
UMLS: C0278650
